Relations of Homo sapiens ANKS4B in curated interaction databases, through Pathway Commons

ANKS4B interacts with APP (BioGRID) [PMID 21832049]; BANP (BioGRID) [PMID 33961781]; LRRK2 (IntAct/BioGRID) [PMID 24947832, 29513927]; MFHAS1 (IntAct/BioGRID) [PMID 29513927]; MPP7 (BioGRID) [PMID 33961781]; PLEC (IntAct/BioGRID) [PMID 30021884]; SMURF1 (BioGRID) [PMID 20804422]; USH1C (IntAct/BioGRID/HPRD) [PMID 15461667, 32296183, 33961781].